GO term: regulation of actin nucleation
Species: Rattus norvegicus
Database: Gene Ontology annotations
Description: Any process that modulates the frequency, rate or extent of actin nucleation, the initial step in the formation of an actin filament in which actin monomers combine to form a new filament.
Identifier: GO:0051125
Parent terms: is a regulation of actin filament organization
Regulates: regulates actin nucleation
Child terms with annotated genes: regulation of Arp2/3 complex-mediated actin nucleation (20); negative regulation of actin nucleation (9); positive regulation of actin nucleation (13)
Aspect: biological process
Evidence codes: IBA biological aspect of ancestor; ISO sequence orthology

Genes annotated directly (2):
- Washc5 (WASH complex subunit 5): acts upstream of or within, ISO | involved in, IBA
- Vil1 (villin 1): involved in, ISO

Further genes annotated to more specific terms (28):
Abi2 Ap1ar Arf1 Arfip1 Arfip2 Arpin Brk1 Carmil3 Coro1a Coro1b Ctnna2 Cyfip1 Dnai3 Fchsd2 Fmn1 Gmfb Gmfg Gsn Hip1r Magel2 Nckap1 Pick1 Rnh1 Scin Trim27
Wasf1 Wasf3 Whamm
